Organism: Canis lupus familiaris
Source: Gene Ontology annotations
Aspect: cellular component
Evidence codes: IEA electronic annotation

Genes annotated directly (2):
- INHA (inhibin subunit alpha): part of, IEA
- TGFBR3 (transforming growth factor beta receptor 3): part of, IEA

GO term: inhibin-betaglycan-ActRII complex
A protein complex that consists of inhibin, type III transforming growth factor beta receptor (also known as betaglycan), and the type II activin receptor ActRII. The complex is thought to negatively regulate the activity of activin B.
Identifier: GO:0034673
Parent terms: is a plasma membrane protein complex
